Gene list: abnormal compact bone mass
Species: Mus musculus (genes given as human orthologs)
Database: Harmonizome dataset MPO Gene-Phenotype Associations
Description: anomaly in the total amount of compact bone tissue contained in the skeleton (Mammalian Phenotype Ontology, MP_0010960)
Link: http://www.informatics.jax.org/searches/Phat.cgi?id=MP:0010960
Set type: phenotype
Association: gene-phenotype associations from phenotyping studies of knockout mice
Measurement: association by various assays depending on phenotype

Genes (10):
CD40, CD40LG, GAB2, GSK3B, IL10, LRP5, MGP, NFE2, NOS2, PKD1
